microRNA set: DNA/DNA annealing activity (GO:1990814)
Species: Mus musculus
Database: miEAA, GO Annotations indirect mature

microRNAs (1):
- mmu-miR-149-5p
